COPA (Homo sapiens): relations recorded in curated interaction databases

COPA interacts with AAR2 (BioGRID) [PMID 28515276]; ABCC6 (BioGRID) [PMID 29704455]; ACBD5 (BioGRID) [PMID 34079125]; ACE2 (BioGRID) [PMID 36057605]; AGO1 (IntAct) [PMID 17932509]; AGO2 (IntAct) [PMID 17932509]; AGR2 (BioGRID) [PMID 30575818]; AIM2 (IntAct/BioGRID) [PMID 25665578]; AKT3 (IntAct/BioGRID) [PMID 30833792]; ALDH7A1 (BioGRID) [PMID 35271311]; ALK (IntAct/BioGRID) [PMID 35384245]; AMPD2 (BioGRID) [PMID 35831314]; ANAPC2 (BioGRID) [PMID 34079125]; APMAP (BioGRID) [PMID 35271311]; APP (IntAct) [PMID 30664241]; ARAF (BioGRID) [PMID 29777862]; ARCN1 (BioGRID/HPRD) [PMID 8940050, 9751720, 12388752, 22863883, 22939629, 26344197 and 1 more]; ARF5 (BioGRID) [PMID 35271311]; ARFGAP1 (BioGRID/HPRD) [PMID 12379802]; ARL6IP1 (BioGRID) [PMID 35271311]; ATG101 (IntAct/BioGRID) [PMID 20562859]; ATG16L1 (BioGRID) [PMID 30196744]; ATL1 (BioGRID) [PMID 35271311]; ATL2 (BioGRID) [PMID 35271311]; ATL3 (BioGRID) [PMID 35271311].
COPA interacts with ATP1A1 (BioGRID) [PMID 35681168]; ATP2A1 (BioGRID) [PMID 34079125]; ATXN3 (BioGRID) [PMID 30455355]; BAG5 (BioGRID) [PMID 32850835]; BAP1 (BioGRID) [PMID 34591877, 35446349]; BCAP31 (BioGRID) [PMID 35271311]; BET1L (BioGRID/HPRD) [PMID 12388752]; BIRC3 (BioGRID) [PMID 30948266]; BRAF (BioGRID) [PMID 27034005]; BRCA1 (BioGRID) [PMID 26831064]; BRD4 (BioGRID) [PMID 31239290, 32416067]; C9orf78 (BioGRID) [PMID 35241646]; CALCOCO2 (BioGRID) [PMID 33545068]; CALR (BioGRID) [PMID 35271311, 35831314]; CANX (BioGRID) [PMID 35271311]; CAPZB (BioGRID) [PMID 35271311]; CC2D1A (BioGRID) [PMID 35831314]; CCDC107 (BioGRID) [PMID 33961781]; CCDC8 (BioGRID) [PMID 24711643]; CCDC97 (BioGRID) [PMID 26344197]; CCNF (BioGRID) [PMID 33729478, 36114006]; CCT3 (BioGRID) [PMID 22863883]; CD274 (BioGRID) [PMID 36376293]; CD74 (IntAct/BioGRID) [PMID 30833792]; CD8A (BioGRID) [PMID 25894502].
COPA interacts with CDC34 (BioGRID) [PMID 29564676]; CDC42 (BioGRID) [PMID 31478661]; CDC5L (IntAct/BioGRID) [PMID 20467437]; CDK2 (BioGRID) [PMID 21319273]; CEP128 (IntAct/BioGRID) [PMID 26638075]; CFTR (IntAct/BioGRID) [PMID 26618866, 29924966, 36012204]; CHMP4B (BioGRID) [PMID 31586073]; CHMP4C (BioGRID) [PMID 31586073]; CISD2 (BioGRID) [PMID 35271311]; CIT (BioGRID) [PMID 31586073]; COPB1 (BioGRID/HPRD) [PMID 8940050, 9482852, 9751720, 10921873, 12388752, 22939629 and 3 more]; COPB2 (BioGRID/HPRD) [PMID 8940050, 9482852, 9751720, 10921873, 12388752, 14729954 and 5 more]; COPE (BIND/IntAct/BioGRID/HPRD) [PMID 8858162, 9482852, 9751720, 10921873, 12388752, 16169070 and 7 more]; COPG1 (IntAct/BioGRID/HPRD) [PMID 9751720, 12388752, 14729954, 22939629, 26344197, 28514442 and 3 more]; COPG2 (BioGRID/HPRD) [PMID 12388752, 14729954, 22939629, 35271311, 35831314]; COPZ1 (BioGRID) [PMID 9751720, 22863883, 22939629, 26344197, 33961781, 35271311 and 1 more]; COPZ2 (BioGRID) [PMID 33961781]; CRY2 (BioGRID) [PMID 25756610]; CSNK1A1 (BioGRID) [PMID 35271311]; CTBP2 (BioGRID) [PMID 30585266]; CTNNB1 (BioGRID) [PMID 27684187]; CUL3 (BioGRID) [PMID 35563538]; CUL4A (BioGRID) [PMID 30945288]; CUL7 (BioGRID) [PMID 24711643]; CUL9 (BioGRID) [PMID 33705438].
COPA interacts with CXCR6 (BioGRID) [PMID 35831314]; CYB5R3 (BioGRID) [PMID 35271311]; CYLD (BioGRID) [PMID 31067453]; DBNL (BioGRID) [PMID 35831314]; DCPS (BioGRID) [PMID 29478914]; DCTN5 (BioGRID) [PMID 35831314]; DDA1 (IntAct/BioGRID) [PMID 20562859]; DDRGK1 (BioGRID) [PMID 32807901]; DDX20 (BioGRID) [PMID 21300694]; DEPDC1B (BioGRID) [PMID 32203420]; DERL1 (BioGRID) [PMID 34079125]; DHCR24 (BioGRID) [PMID 35271311]; DHRS7 (BioGRID) [PMID 35271311]; DHX38 (BioGRID) [PMID 22863883]; DLD (IntAct/BioGRID) [PMID 29128334]; DSN1 (IntAct/BioGRID) [PMID 26496610]; DUX4 (IntAct/BioGRID) [PMID 26816005]; EBAG9 (BioGRID) [PMID 34079125]; ECT2 (BioGRID) [PMID 31586073]; EDEM3 (BioGRID) [PMID 28366632]; EFTUD2 (BioGRID) [PMID 28515276]; EGFR (BioGRID) [PMID 24797263]; EGLN3 (BioGRID) [PMID 26972000]; ELOVL5 (BioGRID) [PMID 34079125]; EMC1 (BioGRID) [PMID 35271311].
COPA interacts with EMC2 (BioGRID) [PMID 35271311]; EMC8 (BioGRID) [PMID 35271311]; EMD (BioGRID) [PMID 34079125]; EP300 (BioGRID) [PMID 33742100]; EPHA8 (IntAct/BioGRID) [PMID 35384245]; ERGIC1 (BioGRID) [PMID 35271311]; ERGIC2 (BioGRID) [PMID 34079125]; ERLIN1 (BioGRID) [PMID 35271311]; ERP44 (BioGRID) [PMID 35271311]; ESR2 (BioGRID) [PMID 29509190]; ESYT1 (BioGRID) [PMID 35271311]; ESYT2 (BioGRID) [PMID 35271311]; EZH2 (BioGRID) [PMID 36517590]; FAM20C (BioGRID) [PMID 32149426]; FAM210A (BioGRID) [PMID 26472760]; FBP1 (BioGRID) [PMID 32041737]; FBXO25 (BioGRID) [PMID 20473970]; FBXO6 (BioGRID) [PMID 22268729]; FBXW7 (BioGRID) [PMID 33658012]; FGFR1 (IntAct/BioGRID) [PMID 18022941, 35384245]; FGR (IntAct/BioGRID) [PMID 31980649]; FKBP8 (BioGRID) [PMID 32877691]; FLT4 (IntAct/BioGRID) [PMID 35384245]; FOXB1 (IntAct/BioGRID) [PMID 25609649]; FOXL1 (IntAct/BioGRID) [PMID 25609649].
COPA interacts with FOXQ1 (IntAct/BioGRID) [PMID 25609649]; FOXR1 (IntAct/BioGRID) [PMID 25609649]; FZR1 (BioGRID) [PMID 33306668]; G3BP1 (IntAct/BioGRID) [PMID 34901782, 35831314]; GABRA1 (BioGRID) [PMID 36030824]; GANAB (BioGRID) [PMID 35271311]; GCN1 (BioGRID) [PMID 26344197]; GEMIN2 (BioGRID) [PMID 21300694]; GJA1 (BioGRID) [PMID 34079125]; GJD3 (BioGRID) [PMID 34079125]; GOLPH3 (BioGRID) [PMID 34473204]; GOLPH3L (BioGRID) [PMID 34473204]; GPATCH2 (BioGRID) [PMID 35271311]; GRAMD1A (BioGRID) [PMID 35271311]; GRWD1 (BioGRID) [PMID 29991511]; H4C1 (BioGRID) [PMID 30804502]; H4C11 (BioGRID) [PMID 30804502]; H4C12 (BioGRID) [PMID 30804502]; H4C13 (BioGRID) [PMID 30804502]; H4C14 (BioGRID) [PMID 30804502]; H4C15 (BioGRID) [PMID 30804502]; H4C16 (BioGRID) [PMID 30804502]; H4C2 (BioGRID) [PMID 30804502]; H4C3 (BioGRID) [PMID 30804502]; H4C4 (BioGRID) [PMID 30804502].
COPA interacts with H4C5 (BioGRID) [PMID 30804502]; H4C6 (BioGRID) [PMID 30804502]; H4C8 (BioGRID) [PMID 30804502]; H4C9 (BioGRID) [PMID 30804502]; HDAC2 (BioGRID) [PMID 30737378]; HDAC6 (BioGRID) [PMID 35676659]; HDLBP (BioGRID) [PMID 36244648]; HECTD1 (BioGRID) [PMID 29511261, 33711283]; HERC2 (IntAct/BioGRID) [PMID 25476789, 29426014]; HEXIM1 (BioGRID) [PMID 29845934]; HNRNPC (BioGRID) [PMID 35271311]; HSD17B11 (BioGRID) [PMID 35271311]; HSD17B12 (BioGRID) [PMID 35271311]; HSPA5 (BioGRID) [PMID 35271311]; HSPA8 (BioGRID) [PMID 27684187, 32687490]; HUNK (IntAct) [PMID 35914814]; IFI16 (IntAct/BioGRID) [PMID 25665578]; IKBKG (IntAct) [PMID 14743216]; ILVBL (BioGRID) [PMID 35271311]; INSIG1 (BioGRID) [PMID 32322062]; INSIG2 (BioGRID) [PMID 32322062]; ISG15 (BioGRID) [PMID 33024031]; ITGA4 (BioGRID) [PMID 22623428]; ITSN1 (BioGRID) [PMID 32203420]; JUN (IntAct) [PMID 25609649].
COPA interacts with KCNJ10 (BioGRID) [PMID 33961781]; KDF1 (BioGRID) [PMID 32239614]; KHDRBS1 (BioGRID) [PMID 26344197]; KIAA1549 (BioGRID) [PMID 27034005]; KIF14 (BioGRID) [PMID 31586073]; KIF20A (BioGRID) [PMID 31586073]; KIF23 (BioGRID) [PMID 31586073]; KPNB1 (BioGRID) [PMID 35831314]; LARP7 (BioGRID) [PMID 29845934]; LCLAT1 (BioGRID) [PMID 35271311]; LGALS9 (BioGRID) [PMID 31995728]; LMAN1 (BioGRID) [PMID 22337587, 34079125]; LMBR1L (BioGRID) [PMID 31073040]; LNPK (BioGRID) [PMID 27716508]; LNX1 (BioGRID) [PMID 29121065]; LOXL2 (BioGRID) [PMID 31409639]; LRRC31 (BioGRID) [PMID 33005030]; LRRK2 (IntAct) [PMID 31046837]; MAP1B (BioGRID) [PMID 35777956]; MAPT (IntAct) [PMID 26269332, 35063084]; MATR3 (IntAct/BioGRID) [PMID 26496610, 29884807]; MCFD2 (BioGRID) [PMID 35271311]; MCM4 (BioGRID) [PMID 35831314]; MCM6 (BioGRID) [PMID 35831314]; MECOM (BioGRID) [PMID 30462309].
COPA interacts with METTL14 (BioGRID) [PMID 36597993]; MICAL2 (BioGRID) [PMID 35271311]; MKS1 (IntAct/BioGRID) [PMID 26638075]; MLH1 (IntAct) [PMID 20706999]; MNDA (IntAct/BioGRID) [PMID 25665578]; MOV10 (BioGRID) [PMID 22658674]; MTF1 (BioGRID) [PMID 28416769]; MTNR1B (IntAct/BioGRID/HPRD) [PMID 17215244, 26514267]; MYC (BioGRID) [PMID 29467282, 36424410]; NBAS (BioGRID) [PMID 35271311]; NCF1 (IntAct/BioGRID) [PMID 30833792]; NDC1 (BioGRID) [PMID 35271311]; NEMF (BioGRID) [PMID 35831314]; NGEF (BioGRID) [PMID 32203420]; NOLC1 (BioGRID) [PMID 35271311]; NPHP1 (IntAct/BioGRID) [PMID 26638075]; NR2C2 (BioGRID) [PMID 30463901]; NSDHL (BioGRID) [PMID 35271311]; NTRK1 (IntAct/BioGRID) [PMID 25921289, 35384245]; NTRK3 (IntAct/BioGRID) [PMID 35384245]; NUCB2 (BioGRID) [PMID 35271311]; NUDCD1 (IntAct/BioGRID) [PMID 25036637, 29021621, 35271311]; NUP155 (BioGRID) [PMID 34079125]; NUP50 (BioGRID) [PMID 34079125]; NUPR1 (BioGRID) [PMID 32780723].
COPA interacts with NXF1 (BioGRID) [PMID 22658674]; OBSL1 (BioGRID) [PMID 24711643]; OFD1 (IntAct/BioGRID) [PMID 26638075]; OGFOD1 (BioGRID) [PMID 35831314]; OTUB1 (IntAct) [PMID 26752685]; P2RY6 (IntAct/BioGRID) [PMID 30833792]; P4HA1 (BioGRID) [PMID 35271311]; PACSIN2 (BioGRID) [PMID 35831314]; PANX1 (BioGRID) [PMID 34079125]; PDGFRB (BioGRID/HPRD) [PMID 9207175]; PDHA1 (IntAct/BioGRID) [PMID 29128334]; PDZD8 (BioGRID) [PMID 35271311]; PHB1 (BioGRID) [PMID 27025967]; PHF5A (BioGRID) [PMID 35831314]; PIAS1 (BioGRID) [PMID 34537242]; PIH1D1 (BioGRID) [PMID 28515276]; PIK3R1 (BioGRID) [PMID 26839216]; PLEKHA4 (BioGRID) [PMID 31091453]; POLR1A (BioGRID) [PMID 35831314]; POLR2C (BioGRID) [PMID 34079125]; POMK (IntAct/BioGRID) [PMID 32707033]; POU5F1 (BioGRID) [PMID 26687479]; PPIP5K2 (BioGRID) [PMID 35271311]; PPM1G (IntAct/BioGRID) [PMID 27880917, 35271311]; PPP6C (BioGRID) [PMID 27684187].
COPA interacts with PRDM16 (BioGRID) [PMID 30462309]; PRDX4 (BioGRID) [PMID 35271311]; PRKN (BioGRID) [PMID 32929329, 35256949, 35509820]; PRXL2A (BioGRID) [PMID 35271311]; PSAT1 (BioGRID) [PMID 35271311]; PSD3 (BioGRID) [PMID 35271311]; PSKH2 (IntAct/BioGRID) [PMID 32707033]; PSMA6 (BioGRID) [PMID 35831314]; PTEN (BioGRID) [PMID 31685992]; PTPN1 (BioGRID) [PMID 32877691]; PTPN14 (IntAct) [PMID 22810586]; PYHIN1 (IntAct/BioGRID) [PMID 25665578]; RAB3GAP1 (BioGRID) [PMID 35271311]; RAB3GAP2 (BioGRID) [PMID 35271311]; RACGAP1 (BioGRID) [PMID 35271311]; RAF1 (BioGRID) [PMID 36244648]; RBM11 (IntAct) [PMID 35914814]; RCN1 (BioGRID) [PMID 35271311]; REEP5 (BioGRID) [PMID 35271311]; RHBDD1 (BioGRID) [PMID 36857408]; RIGI (BioGRID) [PMID 32513696]; RIN3 (IntAct/BioGRID) [PMID 32552912]; RIPK4 (BioGRID) [PMID 26972000]; RNF126 (BioGRID) [PMID 26508657]; RNF2 (BioGRID) [PMID 24457600].
COPA interacts with ROS1 (IntAct/BioGRID) [PMID 35384245]; RPA1 (BioGRID) [PMID 24332808]; RPA2 (BioGRID) [PMID 24332808]; RPA3 (BioGRID) [PMID 24332808]; RPN1 (BioGRID) [PMID 34079125]; RPS27A (BioGRID) [PMID 35271311]; RRP1B (IntAct) [PMID 20926688]; RTN2 (BioGRID) [PMID 35271311]; RTN3 (BioGRID) [PMID 35271311]; RTN4 (BioGRID) [PMID 35271311]; RUFY1 (BioGRID) [PMID 36282215]; RUNX1 (IntAct) [PMID 35914814]; SACM1L (BIND/IntAct/BioGRID/HPRD) [PMID 14527956, 35271311]; SCFD1 (BioGRID) [PMID 35271311]; SCYL1 (BioGRID) [PMID 30631079, 35271311, 35831314]; SCYL3 (IntAct/BioGRID) [PMID 32707033, 35271311]; SDHA (IntAct/BioGRID) [PMID 29128334]; SEC23A (BioGRID) [PMID 22939629]; SEC24C (BioGRID) [PMID 22939629]; SEC61B (BioGRID) [PMID 33961781, 34079125]; SEPTIN2 (BioGRID) [PMID 22863883]; SEPTIN9 (BioGRID) [PMID 22939629]; SF3A3 (BioGRID) [PMID 35831314]; SF3B1 (BioGRID) [PMID 26344197]; SF3B2 (BioGRID) [PMID 35831314].
COPA interacts with SF3B3 (BioGRID) [PMID 26344197]; SHMT2 (BioGRID) [PMID 22658674]; SIRT7 (BioGRID) [PMID 22586326]; SLC15A3 (IntAct/BioGRID) [PMID 30833792]; SLC16A11 (IntAct) [PMID 28666119]; SLC25A11 (IntAct/BioGRID/HPRD) [PMID 16169070]; SLTM (BioGRID) [PMID 35831314]; SMARCAL1 (IntAct/BioGRID) [PMID 24981860]; SMC1A (BioGRID) [PMID 35831314]; SMN1 (BioGRID) [PMID 21300694, 23727837]; SMN2 (BioGRID) [PMID 21300694, 23727837]; SNAI1 (BioGRID) [PMID 29331416]; SNCA (BioGRID) [PMID 36634849]; SNRNP70 (BioGRID) [PMID 29802200]; SNW1 (IntAct/BioGRID) [PMID 20467437]; SOD1 (IntAct/BioGRID) [PMID 29128334]; SORT1 (IntAct/BioGRID) [PMID 26496610]; SOX2 (BioGRID) [PMID 21280222]; SPART (IntAct/BioGRID) [PMID 19765186]; SPDL1 (BioGRID) [PMID 30258100]; SPRTN (BioGRID) [PMID 33567341]; SPTLC1 (BioGRID) [PMID 35271311]; SRSF3 (BioGRID) [PMID 26344197]; SSR4 (BioGRID) [PMID 35271311]; STAM2 (BioGRID) [PMID 35271311].
COPA interacts with STAT3 (IntAct/BioGRID) [PMID 35140242]; STAU1 (BioGRID) [PMID 23125841, 30948266, 36232890]; STIM1 (BioGRID) [PMID 34079125]; STING1 (BioGRID) [PMID 32725128]; STIP1 (BioGRID) [PMID 33239621]; STK4 (IntAct) [PMID 23386615]; STX4 (BioGRID) [PMID 34079125]; STX8 (HPRD) [PMID 12388752]; STYK1 (IntAct/BioGRID) [PMID 35384245]; SUMO2 (BioGRID) [PMID 32786267]; SUZ12 (BioGRID) [PMID 24457600]; SYNE3 (BioGRID) [PMID 34079125]; TAF1 (BIND) [PMID 12808131]; TCP1 (BioGRID) [PMID 22863883]; TECR (BioGRID) [PMID 35271311]; TES (BioGRID) [PMID 28378594]; TEX101 (IntAct/BioGRID) [PMID 30097533]; TGOLN2 (IntAct/BioGRID) [PMID 29568061, 35696571]; TIPARP (BioGRID) [PMID 35439318]; TMED10 (IntAct/BioGRID) [PMID 9472029, 9751720, 35271311]; TMED2 (BioGRID/HPRD) [PMID 8703076, 35271311]; TMED5 (BioGRID) [PMID 35271311]; TMED9 (IntAct) [PMID 9472029]; TMEM17 (IntAct/BioGRID) [PMID 26638075]; TMEM237 (IntAct/BioGRID) [PMID 26638075].
COPA interacts with TMEM38B (BioGRID) [PMID 35271311]; TMEM41B (BioGRID) [PMID 30352685]; TMPO (BioGRID) [PMID 28902428]; TMX1 (BioGRID) [PMID 35271311]; TNF (BioGRID) [PMID 27545878]; TRIM28 (BioGRID) [PMID 29955894]; TRIM31 (BioGRID) [PMID 34650049]; TRIM33 (BioGRID) [PMID 36261009]; TRIM37 (BioGRID) [PMID 33194618]; TRIM67 (BioGRID) [PMID 36215168]; TRIP10 (BioGRID) [PMID 26344197]; TXNIP (BioGRID) [PMID 29378950]; UBE2M (BioGRID) [PMID 28581483]; UBE2O (BioGRID) [PMID 36273042]; UBE2R2 (BioGRID) [PMID 35271311]; UBXN6 (BioGRID) [PMID 22337587]; UFL1 (BioGRID) [PMID 32807901]; UNC93B1 (IntAct/BioGRID) [PMID 30833792]; UNK (BioGRID) [PMID 25737280]; USP11 (BioGRID) [PMID 33567341]; USP14 (BioGRID) [PMID 30425250]; USP49 (IntAct/BioGRID) [PMID 19615732]; VAMP5 (IntAct/BioGRID) [PMID 30833792]; VAPA (BioGRID) [PMID 35271311]; VAPB (BioGRID) [PMID 35271311].
COPA interacts with VCAM1 (IntAct/BioGRID) [PMID 19738201, 22623428]; VCP (BioGRID) [PMID 35562734]; VIRMA (BioGRID) [PMID 29507755]; VPS37A (BioGRID) [PMID 35271311]; WBP1 (BioGRID) [PMID 25894502]; WBP2 (BioGRID) [PMID 27578003]; WDHD1 (BioGRID) [PMID 35831314]; WDR11 (BioGRID) [PMID 35271311]; WDR5 (BioGRID) [PMID 33022573]; XPO1 (BioGRID) [PMID 26673895]; XRCC3 (IntAct/BioGRID) [PMID 26496610]; YAP1 (BioGRID) [PMID 25796446]; YWHAE (BioGRID) [PMID 23472066]; ZBTB2 (BioGRID) [PMID 33301849]; ZFPL1 (BioGRID) [PMID 34079125]; ZNF217 (BioGRID) [PMID 35831314]; ZNF598 (BioGRID) [PMID 28685749]; ZNF746 (BioGRID) [PMID 25315684]; ZRANB1 (BioGRID) [PMID 35944360]; ZW10 (BioGRID) [PMID 35271311].
COPA is in a complex with ARCN1 (IntAct) [PMID 14681455, 14729954, 17360540, 33378371]; COPB1 (IntAct) [PMID 14681455, 14729954, 17360540, 33378371]; COPB2 (IntAct) [PMID 14681455, 14729954, 17360540, 33378371]; COPE (IntAct) [PMID 14681455, 14729954, 17360540, 33378371]; COPG1 (IntAct) [PMID 14681455, 14729954, 17360540, 33378371]; COPG2 (IntAct) [PMID 14681455, 14729954, 17360540, 33378371]; COPZ1 (IntAct) [PMID 14681455, 14729954, 17360540, 33378371]; COPZ2 (IntAct) [PMID 14681455, 14729954, 17360540, 33378371].